Organism: Homo sapiens
Source: Gene Ontology annotations
Aspect: biological process
Evidence codes: IEA electronic annotation

Genes annotated directly (2):
- ADORA1 (adenosine A1 receptor): involved in, IEA
- DRD2 (dopamine receptor D2): involved in, IEA

Further genes annotated to more specific terms (3):
PTGER1, CRH, GHRL

GO term: negative regulation of circadian sleep/wake cycle, sleep
Any process that stops, prevents or reduces the duration or quality of sleep, a readily reversible state of reduced awareness and metabolic activity that occurs periodically in many animals.
Identifier: GO:0042321
Synonyms: down regulation of circadian sleep/wake cycle, sleep; down-regulation of circadian sleep/wake cycle, sleep; downregulation of circadian sleep/wake cycle, sleep; negative regulation of sleep
Parent terms: is a negative regulation of circadian rhythm; is a regulation of circadian sleep/wake cycle, sleep; is a negative regulation of behavior
Regulates: negatively regulates circadian sleep/wake cycle, sleep
Child terms with annotated genes: negative regulation of circadian sleep/wake cycle, REM sleep (2); negative regulation of circadian sleep/wake cycle, non-REM sleep (2)
